Organism: Homo sapiens
Source: miEAA, miRTarBase mature

microRNAs (159):
hsa-miR-4298, hsa-miR-4430, hsa-miR-423-3p, hsa-miR-4498, hsa-miR-4525, hsa-miR-3135b, hsa-miR-7847-3p, hsa-miR-3659, hsa-miR-3620-5p, hsa-miR-3945, hsa-miR-320a-3p, hsa-miR-4271, hsa-miR-765, hsa-miR-328-3p, hsa-miR-576-5p, hsa-miR-4648, hsa-miR-6745, hsa-miR-3176, hsa-miR-30a-5p, hsa-miR-218-5p, hsa-miR-3652, hsa-miR-1260b, hsa-miR-6730-5p, hsa-miR-6810-5p, hsa-miR-4263,
hsa-miR-4731-5p, hsa-miR-873-5p, hsa-miR-5196-5p, hsa-miR-1302, hsa-miR-5000-3p, hsa-miR-4436a, hsa-miR-3187-5p, hsa-miR-92a-3p, hsa-miR-369-3p, hsa-miR-764, hsa-miR-4644, hsa-miR-6813-5p, hsa-miR-1275, hsa-miR-6894-5p, hsa-miR-185-3p, hsa-miR-935, hsa-miR-4253, hsa-miR-4758-5p, hsa-miR-877-3p, hsa-miR-5698, hsa-miR-1249-5p, hsa-miR-4745-5p, hsa-miR-6766-5p, hsa-miR-3129-5p, hsa-miR-19b-3p,
hsa-miR-4486, hsa-miR-4722-5p, hsa-miR-378g, hsa-miR-637, hsa-miR-4505, hsa-miR-5001-5p, hsa-miR-608, hsa-miR-5192, hsa-miR-7154-3p, hsa-miR-1587, hsa-miR-6862-5p, hsa-miR-6732-5p, hsa-miR-18a-3p, hsa-miR-1286, hsa-miR-4747-5p, hsa-miR-5010-5p, hsa-miR-7111-5p, hsa-miR-4447, hsa-miR-484, hsa-miR-4656, hsa-miR-552-3p, hsa-miR-7110-5p, hsa-miR-1285-3p, hsa-miR-330-3p, hsa-miR-6842-5p,
hsa-miR-153-5p, hsa-miR-296-3p, hsa-miR-199a-3p, hsa-miR-769-5p, hsa-miR-221-3p, hsa-miR-4534, hsa-miR-324-3p, hsa-miR-5787, hsa-miR-6856-5p, hsa-miR-4741, hsa-miR-4492, hsa-miR-6870-5p, hsa-miR-6804-5p, hsa-miR-6515-5p, hsa-miR-6797-5p, hsa-miR-1296-3p, hsa-miR-432-3p, hsa-miR-6822-3p, hsa-miR-1205, hsa-miR-92a-2-5p, hsa-miR-4725-3p, hsa-miR-4651, hsa-miR-766-5p, hsa-miR-4652-5p, hsa-miR-184,
hsa-miR-6829-5p, hsa-miR-19a-3p, hsa-miR-4694-3p, hsa-miR-1301-3p, hsa-miR-504-3p, hsa-miR-17-3p, hsa-miR-3187-3p, hsa-miR-6752-5p, hsa-miR-3116, hsa-miR-3191-3p, hsa-miR-5189-5p, hsa-miR-491-5p, hsa-miR-133b, hsa-miR-199b-3p, hsa-miR-1238-5p, hsa-miR-625-5p, hsa-miR-23a-3p, hsa-miR-766-3p, hsa-miR-4675, hsa-miR-762, hsa-miR-6758-5p, hsa-miR-30c-5p, hsa-miR-4665-5p, hsa-miR-222-3p, hsa-miR-122-5p,
hsa-miR-6851-5p, hsa-miR-8077, hsa-miR-6780a-3p, hsa-miR-4727-3p, hsa-miR-338-3p, hsa-miR-4306, hsa-miR-4533, hsa-miR-4723-5p, hsa-miR-612, hsa-miR-6852-3p, hsa-miR-185-5p, hsa-miR-133a-3p, hsa-let-7a-5p, hsa-miR-6860, hsa-miR-6780b-5p, hsa-miR-6085, hsa-miR-125b-5p, hsa-miR-6756-5p, hsa-miR-3144-5p, hsa-miR-326, hsa-miR-3689d, hsa-miR-4668-5p, hsa-miR-330-5p, hsa-miR-6880-5p, hsa-miR-3202,
hsa-miR-4650-5p, hsa-miR-3922-3p, hsa-miR-3179, hsa-miR-423-5p, hsa-miR-4254, hsa-miR-4481, hsa-miR-363-5p, hsa-miR-3909, hsa-miR-4472

microRNA set: PKM
